srpx2
Homo sapiens, Harmonizome dataset GeneRIF Biological Term Annotations

sushi-repeat containing protein, X-linked 2. This gene encodes a secreted protein that contains three sushi repeat motifs. The encoded protein may play a role in the development of speech and language centers in the brain. This protein may also be involved in angiogenesis. Mutations in this gene are the cause of bilateral perisylvian polymicrogyria, rolandic epilepsy, speech dyspraxia and mental retardation. [provided by RefSeq, May 2010] (NCBI Entrez Gene Database, 27286)

Set type: biological term
Association: gene-biological term associations from literature-supported statements describing functions of genes
Measurement: association by literature curation

Genes (4):
PLAUR, MIR149, FOXP2, SRPX2
